Disease: focal segmental glomerulosclerosis
Species: Xenopus tropicalis
Database: Alliance of Genome Resources disease annotations
Description: A clinicopathological syndrome or diagnostic term for a type of glomerular injury that has multiple causes, primary or secondary. Clinical features include PROTEINURIA, reduced GLOMERULAR FILTRATION RATE, and EDEMA. Kidney biopsy initially indicates focal segmental glomerular consolidation (hyalinosis) or scarring which can progress to globally sclerotic glomeruli leading to eventual KIDNEY FAILURE.
Identifier: DOID:1312
Synonyms: FGS; focal glomerular sclerosis; Focal Glomerulosclerosis; Focal Sclerosing Glomerulonephritides; Focal Sclerosing Glomerulonephritis; FSGS
Parent terms: is a glomerulosclerosis
Child terms with annotated genes: nephrotic syndrome type 2 (6); focal segmental glomerulosclerosis 1 (7); focal segmental glomerulosclerosis 2 (1); focal segmental glomerulosclerosis 5 (1); focal segmental glomerulosclerosis 6 (1); focal segmental glomerulosclerosis 7 (1); focal segmental glomerulosclerosis 8 (1); focal segmental glomerulosclerosis 9 (1); focal segmental glomerulosclerosis 3 (1)
Evidence codes: IEA electronic annotation

Associated genes (31):
- agtr2 (angiotensin II receptor type 2): marker via orthology, IEA based on Agtr2 (Rno)
- pias1 (protein inhibitor of activated STAT 1): marker via orthology, IEA based on Pias1 (Rno)
- ppp3ca (protein phosphatase 3, catalytic subunit, alpha isozyme): marker via orthology, IEA based on PPP3CA (Hsa)
- cd2ap (CD2-associated protein): implicated via orthology, IEA based on CD2AP (Hsa)
- agtr1 (angiotensin II receptor type 1): marker via orthology, IEA based on Agtr1a (Rno)
- mmp9.2 (matrix metallopeptidase 9 gene 2): marker via orthology, IEA based on Mmp9 (Rno)
- LOC116412125 (rap1 GTPase-activating protein 2-like): marker via orthology, IEA based on RAP1GAP (Hsa)
- lipc (lipase C, hepatic type): implicated via orthology, IEA based on Lipc (Rno)
- casp9 (caspase 9): marker via orthology, IEA based on Casp9 (Rno)
- vwf (von Willebrand factor): marker via orthology, IEA based on VWF (Hsa)
- tmem63c (transmembrane protein 63C): marker via orthology, IEA based on TMEM63C (Hsa)
- LOC105946710 (C-C motif chemokine 4 homolog): marker via orthology, IEA based on CCL3 (Hsa)
- rap1gap (RAP1 GTPase activating protein): marker via orthology, IEA based on RAP1GAP (Hsa)
- vldlr (very low density lipoprotein receptor): marker via orthology, IEA based on Vldlr (Rno)
- myo9a (myosin 9a): implicated via orthology, IEA based on Myo9a (Mmu)
- agt (angiotensinogen): marker via orthology, IEA based on Agt (Rno)
- shh (sonic hedgehog): marker via orthology, IEA based on SHH (Hsa)
- actn4 (actinin alpha 4): implicated via orthology, IEA based on ACTN4 (Hsa)
- ppp3cb (protein phosphatase 3, catalytic subunit, beta isozyme): marker via orthology, IEA based on PPP3CB (Hsa)
- actr3 (ARP3 actin-related protein 3 homolog): marker via orthology, IEA based on Actr3 (Rno)
- lpl (lipoprotein lipase): marker via orthology, IEA based on Lpl (Rno)
- ccl4 (C-C motif chemokine ligand 4): marker via orthology, IEA based on CCL3 (Hsa)
- serpine1 (serpin peptidase inhibitor, clade E (nexin, plasminogen activator inhibitor type 1), member 1): marker via orthology, IEA based on Serpine1 (Rno)
- trim8 (tripartite motif containing 8): implicated via orthology, IEA based on TRIM8 (Hsa)
- srgap1 (SLIT-ROBO Rho GTPase activating protein 1): implicated via orthology, IEA based on Srgap1 (Mmu)
- hspb1 (heat shock protein family B (small) member 1): marker via orthology, IEA based on HSPB1 (Hsa)
- cmas (cytidine monophosphate N-acetylneuraminic acid synthetase): implicated via orthology, IEA based on Cmas (Mmu)
- trpc6 (transient receptor potential cation channel, subfamily C, member 6): implicated via orthology, IEA based on TRPC6 (Hsa), Trpc6 (Rno)
- apol3 (apolipoprotein L3): implicated via orthology, IEA based on APOL1 (Hsa)
- tnfaip2 (TNF alpha induced protein 2): implicated via orthology, IEA based on Tnfaip2 (Mmu)
- mmp2 (matrix metallopeptidase 2): marker via orthology, IEA based on Mmp2 (Rno)

Further genes annotated to more specific terms (16):
ace, actn1, actn2, actn3, anln, anxa5, crb2, inf2, LOC101731336, LOC101731406, myo1e, nphs2, nr3c1, pax2, pla2g7, plce1
